Organism: Canis lupus familiaris
Source: Gene Ontology annotations
Aspect: biological process
Evidence codes: IEA electronic annotation

Genes annotated directly: involved in, IEA (9):
BRAF, FRMPD1, GET1, MACF1, NPC1, RAB10, RAB11A, SYNE3, TIMM22

Further genes annotated to more specific terms (166):
MICALL1, NSF, RAB3IP, A0A8I3P8V9, VPS37B, LOC481017, VAMP5, HSPA5, SYS1, Canis lupus familiaris (dog) Metazoan signal recognition particle RNA (ENSCAFG00000045185.2, ENSCAFG00845007298.1), Canis lupus familiaris (dog) Metazoan signal recognition particle RNA (ENSCAFG00030016144.1, ENSCAFG00845027950.1), ZDHHC4, EMC4, ERBIN, COX18, Canis lupus familiaris (dog) Metazoan signal recognition particle RNA (ENSCAFG00000042237.2, ENSCAFG00040017067.1, ENSCAFG00845006614.1), Canis lupus familiaris (dog) Metazoan signal recognition particle RNA (ENSCAFG00040017988.1, ENSCAFG00845027990.1), RABGGTB, Canis lupus familiaris (dog) Metazoan signal recognition particle RNA (ENSCAFG00000047230.2, ENSCAFG00030014736.1, ENSCAFG00040017318.1, ENSCAFG00845017955.1), ARL6IP1, SEC61B, A0A8I3QGS6, SEC61G, PEX19, GOLPH3,
SNAP23, ARFRP1, GOLGA7, GRIP1, SEC61A2, ZDHHC2, GORASP2, WNK1, ZDHHC21, A0A8I3MNU4, RTP5, Canis lupus familiaris (dog) Metazoan signal recognition particle RNA (ENSCAFG00000042196.2, ENSCAFG00030020076.1, ENSCAFG00040019631.1, ENSCAFG00845026798.1), SAMM50, SGTA, VPS37D, SRP68, VPS37C, RAB31, ARHGAP44, TMCO1, CAMLG, NECTIN3, MMGT1, TRAM2, A0A8I3Q8C5,
LOC489992, TMEM147, Canis lupus familiaris (dog) Metazoan signal recognition particle RNA (ENSCAFG00000041444.2, ENSCAFG00030013957.1, ENSCAFG00040017535.1, ENSCAFG00845028701.1), ZDHHC6, RILPL2, TRARG1, Canis lupus familiaris (dog) Metazoan signal recognition particle RNA (ENSCAFG00040018826.1, ENSCAFG00845029416.1), Canis lupus familiaris (dog) Metazoan signal recognition particle RNA (ENSCAFG00000049202.2, ENSCAFG00030012750.1, ENSCAFG00040023163.1, ENSCAFG00845030746.1), ZDHHC19, EMC2, ATP6AP1, SORL1, SSR3, SRP19, RAB26, PREPL, RAB7A, OPTN, ANKRD13C, NACAD, LRRC7, Canis lupus familiaris (dog) Metazoan signal recognition particle RNA (ENSCAFG00000042920.2, ENSCAFG00030013681.1, ENSCAFG00040013118.1, ENSCAFG00845027805.1), SEC61A1, ZDHHC1, ANK3,
GET4, Canis lupus familiaris (dog) Metazoan signal recognition particle RNA (ENSCAFG00000042153.2, ENSCAFG00845027846.1), VPS37A, GOLGA7B, SRP9, LOC102155595, GGA1, GET3, RAB11FIP3, MAL, ZDHHC24, Canis lupus familiaris (dog) Metazoan signal recognition particle RNA (ENSCAFG00000042252.2, ENSCAFG00030010340.1, ENSCAFG00040007228.1, ENSCAFG00845023427.1), GRIP2, ATP13A1, VPS35, Canis lupus familiaris (dog) Metazoan signal recognition particle RNA (ENSCAFG00000042820.2, ENSCAFG00030012587.1, ENSCAFG00040019941.1, ENSCAFG00845030461.1), ZDHHC9, Canis lupus familiaris (dog) Metazoan signal recognition particle RNA (ENSCAFG00000055364.1, ENSCAFG00030000284.1, ENSCAFG00040002834.1, ENSCAFG00845002520.1), SRP14, CHML, SRPRA, ZDHHC20, EMC6, A0A8I3N6T2, Canis lupus familiaris (dog) Metazoan signal recognition particle RNA (ENSCAFG00000041229.2, ENSCAFG00040022706.1, ENSCAFG00845019535.1),
TRAM1L1, A0A8I3PEA7, LOC102151683, STX1B, MTX3, ZDHHC12, SGTB, YIF1B, LOC119881676, SRPRB, LRRC1, A0A8I3NZ58, Canis lupus familiaris (dog) Metazoan signal recognition particle RNA (ENSCAFG00000048994.2, ENSCAFG00030002007.1, ENSCAFG00040003592.1, ENSCAFG00845004844.1), RTP4, GGA3, ZDHHC3, TAX1BP3, ZDHHC7, Canis lupus familiaris (dog) Metazoan signal recognition particle RNA (ENSCAFG00000042373.2, ENSCAFG00030001011.1, ENSCAFG00845017372.1), STX3, A0A8I3RV54, GRIN3B, OXA1L, A0A8I3RQW3, ZDHHC23,
A0A8I3PB37, GOLPH3L, RTP3, EXOC4, GGA2, RN7SL1, TMEM126A, BAG6, Canis lupus familiaris (dog) Metazoan signal recognition particle RNA (ENSCAFG00000045780.2, ENSCAFG00040011603.1, ENSCAFG00845017566.1), EMC8, RTP1, SCRIB, TOMM70, MAIP1, WDR83OS, PEX3, BLZF1, NCLN, ZDHHC18, Canis lupus familiaris (dog) Metazoan signal recognition particle RNA (ENSCAFG00000049651.2, ENSCAFG00030000723.1, ENSCAFG00040007484.1, ENSCAFG00845000305.1), SEC62, NACA, BCS1L, RAB5IF, AQP11,
ZDHHC14, CHMP4A, ATAD1, UBL4A, MTX1, EMC9, A0A8I3PRP2, SRP72, SRP54, GRIPAP1, PHAF1, A0A8I3NW09, CCDC47, EMC3, SEC63, TRAM1

GO term: establishment of protein localization to membrane
The directed movement of a protein to a specific location in a membrane.
Identifier: GO:0090150
Synonyms: establishment of protein localisation in membrane; establishment of protein localization in membrane
Parent terms: is a establishment of protein localization; is a localization within membrane
Child terms with annotated genes: protein targeting to membrane (94); protein import into peroxisome membrane (2); protein insertion into membrane (42); establishment of protein localization to plasma membrane (40); establishment of protein localization to endoplasmic reticulum membrane (1); neurotransmitter receptor transport to plasma membrane (14); extraction of mislocalized protein from membrane (2); establishment of protein localization to postsynaptic membrane (13)
